microRNA set: Zbtb2
Species: Mus musculus
Database: miEAA, miRTarBase mature

microRNAs (5):
mmu-miR-290a-5p, mmu-miR-370-3p, mmu-miR-292a-5p, mmu-miR-431-5p, mmu-miR-5046
